carbamoyl-phosphate synthase (glutamine-hydrolyzing) activity
Homo sapiens, Gene Ontology annotations

Catalysis of the reaction: hydrogencarbonate + L-glutamine + 2 ATP + H2O = carbamoyl phosphate + L-glutamate + 2 ADP + phosphate + 2 H+.

Identifier: GO:0004088
Synonyms: carbamoyl phosphate synthase (glutamine-hydrolyzing) activity
Parent terms: is a carbon-nitrogen ligase activity, with glutamine as amido-N-donor
Aspect: molecular function
Evidence codes: EXP inferred from experiment; IBA biological aspect of ancestor; IEA electronic annotation; ISS sequence or structural similarity

Genes annotated directly (2):
- CAD (carbamoyl-phosphate synthetase 2, aspartate transcarbamylase, and dihydroorotase): enables, EXP PMID:24332717; IEA; ISS
- CPS1 (carbamoyl-phosphate synthase 1): contributes to, IBA | enables, IEA
